GO term: collagen binding
Species: Bos taurus
Database: Gene Ontology annotations
Description: Binding to collagen, a group of fibrous proteins of very high tensile strength that form the main component of connective tissue in animals. Collagen is highly enriched in glycine (some regions are 33% glycine) and proline, occurring predominantly as 3-hydroxyproline (about 20%).
Identifier: GO:0005518
Parent terms: is a protein-containing complex binding
Child terms with annotated genes: collagen V binding (2); collagen binding involved in cell-matrix adhesion (4)
Aspect: molecular function
Evidence codes: IBA biological aspect of ancestor; IDA direct assay; IEA electronic annotation; ISS sequence or structural similarity; NAS non-traceable author statement

Genes annotated directly (12):
- P3H4 (prolyl 3-hydroxylase family member 4 (inactive)): contributes to, IBA
- LOX (lysyl oxidase): enables, ISS
- PDGFA (platelet derived growth factor subunit A): enables, ISS
- COCH (cochlin): enables, IEA; ISS
- PAK1 (p21 (RAC1) activated kinase 1): enables, ISS
- PCOLCE2 (procollagen C-endopeptidase enhancer 2): enables, IBA; IEA
- VWF (von Willebrand factor): enables, IEA; ISS
- SSLP1 (secreted seminal-vesicle Ly-6 protein 1): enables, IDA PMID:19503832
- DSPP (dentin sialophosphoprotein): enables, IBA
- CRTAP (cartilage associated protein): contributes to, IBA
- MMP13 (matrix metallopeptidase 13): enables, IEA; ISS
- LUM (lumican): enables, IBA

Genes annotated directly: enables, IEA (25):
- ACHE (acetylcholinesterase)
- ADGRG1 (adhesion G protein-coupled receptor G1)
- AEBP1 (AE binding protein 1)
- CCBE1 (collagen and calcium binding EGF domains 1)
- CHADL (chondroadherin like)
- COL6A2 (collagen type VI alpha 2 chain)
- COMP (cartilage oligomeric matrix protein)
- CTSK (cathepsin K)
- CTSS (cathepsin S)
- DDR1 (discoidin domain receptor tyrosine kinase 1)
- DDR2 (discoidin domain receptor tyrosine kinase 2)
- GP6 (glycoprotein VI platelet)
- HSD17B12 (hydroxysteroid 17-beta dehydrogenase 12)
- ITGA11 (integrin subunit alpha 11)
- MMP12 (matrix metallopeptidase 12)
- MRC2 (mannose receptor C-type 2)
- NID1 (nidogen 1)
- PCOLCE (procollagen C-endopeptidase enhancer)
- PODN (podocan)
- SERPINH1 (serpin family H member 1)
- SMAD3 (SMAD family member 3)
- SMAD7 (SMAD family member 7)
- TMEM131 (transmembrane protein 131)
- TNXB (tenascin XB)
- USH2A (usherin)

Complexes and other annotated entities (1):
- Thrombospondin 1 complex: enables, NAS PMID:15094115

Further genes annotated to more specific terms (5):
- ECM2 (extracellular matrix protein 2)
- ITGA1 (integrin subunit alpha 1)
- ITGA10 (integrin subunit alpha 10)
- ITGB1 (integrin subunit beta 1)
- THBS1 (thrombospondin 1)
